# Pramel1

Organism: Mus musculus
Source: miEAA, NPInter mature

microRNAs (4):
mmu-miR-140-3p mmu-miR-466f-3p mmu-miR-667-3p mmu-miR-758-3p
